Disease: migraine without aura
Species: Caenorhabditis elegans
Database: Alliance of Genome Resources disease annotations
Description: A migraine that is characterized by migraine headaches that are not accompanied by an aura.
Identifier: DOID:12783
Synonyms: Common Migraine; Common Migraines; MGOA
Parent terms: is a migraine
Evidence codes: IEA electronic annotation

Associated genes (2):
- gldi-2 (EGF-like domain-containing protein): implicated via orthology, IEA based on LDLR (Hsa)
- enol-1 (Enolase): marker via orthology, IEA based on ENO2 (Hsa)
